regulatory ncRNA-mediated gene silencing
Caenorhabditis elegans, Gene Ontology annotations

A process in which an regulatory non-coding RNA molecule reduces expression of target genes. This can occur pre-transcriptionally by assembly of heterochromatin and prevention of transcription or co- or post-transcriptionally by targeting RNAs for degradation or by interfering with splicing or translation. This process starts once the inhibitory RNA molecule has been transcribed, and includes processing of the RNA such as cleavage, modifications, transport from the nucleus to the cytoplasm, loading onto the RISC complex, and the effect on transcription or translation.

Identifier: GO:0031047
Synonyms: RNA-dependent gene silencing
Parent terms: is a negative regulation of gene expression
Child terms with annotated genes: regulatory ncRNA-mediated heterochromatin formation (8); regulatory ncRNA-mediated post-transcriptional gene silencing (73); regulatory ncRNA processing (44); RISC complex assembly (2)
Aspect: biological process
Evidence codes: IBA biological aspect of ancestor; IEA electronic annotation; IMP mutant phenotype

Genes annotated directly (4):
- nrde-2 (Nuclear exosome regulator NRDE2): involved in, IMP PMID:20543824
- prg-1 (Piwi-like protein 1): involved in, IBA
- srrt-1 (Serrate RNA effector molecule homolog): involved in, IEA
- tsn-1 (Staphylococcal nuclease domain-containing protein 1): involved in, IEA

Further genes annotated to more specific terms (103):
- rde-1 (Piwi domain-containing protein)
- ccf-1 (CCR4-NOT transcription complex subunit 7)
- drh-3 (Helicase ATP-binding domain-containing protein)
- sago-2 (Piwi domain-containing protein)
- haf-6 (ABC transporter ATP-binding protein;Mitochondrial potassium channel ATP-binding subunit)
- sid-1 (Systemic RNA interference defective protein 1)
- Y43F8C.11 (G_PROTEIN_RECEP_F1_2 domain-containing protein)
- mir-251 (ncRNA)
- mir-359 (ncRNA)
- nrde-4 (ANK_REP_REGION domain-containing protein)
- nyn-2 (Zc3h12a-like Ribonuclease NYN domain-containing protein)
- pup-2 (PAP-associated domain-containing protein)
- mut-14 (RNA helicase)
- rde-8 (RNase NYN domain-containing protein)
- sid-5 (Systemic RNA interference defective protein 5)
- wago-1 (Argonaute protein wago-1)
- henn-1 (Small RNA 2'-O-methyltransferase)
- sid-3 (Tyrosine-protein kinase sid-3)
- sago-1 (Piwi-like protein)
- ddx-17 (RNA helicase)
- abt-1 (ABC transporter domain-containing protein)
- parn-1 (3'-5' exoribonuclease parn-1)
- pash-1 (DRBM domain-containing protein)
- erh-2 (Enhancer of rudimentary homolog 2)
- smg-5 (PIN domain-containing protein)
- mir-77 (ncRNA)
- ego-1 (RNA-directed RNA polymerase)
- mir-788 (ncRNA)
- mir-62 (ncRNA)
- mir-46 (ncRNA)
- mir-254 (pre-microRNA mir-254)
- hrde-1 (Argonaute protein hrde-1)
- sid-2 (Systemic RNA interference defective protein 2)
- pgp-11 (P-GlycoProtein related)
- znfx-1 (NFX1-type zinc finger-containing protein 1 homolog)
- ergo-1 (Piwi domain-containing protein;Piwi-like protein ergo-1)
- slfl-4 (Schlafen-like protein 4)
- zfp-1 (Zinc finger protein zfp-1)
- nrde-1 (Dynein regulatory complex subunit 7;SWIM-type domain-containing protein)
- ppw-1 (Piwi domain-containing protein)
- slfl-3 (Schlafen-like protein 3)
- mir-81 (ncRNA)
- gfl-1 (YEATS domain-containing protein)
- tofu-2 (Schlafen-like protein 2)
- tofu-6 (Embryonic developmental protein tofu-6)
- tdrd-3 (Survival of motor neuron-related-splicing factor 30;Tudor domain-containing protein)
- T09B4.14 (ncRNA)
- csr-1 (Piwi domain-containing protein)
- mir-60 (ncRNA)
- mut-16 (MUTator)
- sosi-1 (DNA2/NAM7 helicase helicase domain-containing protein)
- eri-5 (Protein kinase domain-containing protein;Tudor domain-containing protein)
- mir-242 (ncRNA)
- smg-6 (PIN domain-containing protein;PINc domain-containing protein)
- nyn-1 (Zc3h12a-like Ribonuclease NYN domain-containing protein)
- wago-10 (PAZ domain-containing protein)
- haf-2 (ABC-type antigen peptide transporter)
- alg-1 (Protein argonaute-1)
- mir-79 (ncRNA)
- wago-5 (Piwi-like protein)
- pid-3 (Protein pid-3)
- rde-2 (CABIT domain-containing protein;SH2 domain-containing protein)
- Y48C3A.20 (tRNA pseudouridine(55) synthase)
- rde-4 (DRBM domain-containing protein)
- pgp-4 (P-GlycoProtein related)
- rde-3 (PAP-associated domain-containing protein)
- alg-2 (Protein argonaute-1)
- mut-7 (Exonuclease mut-7)
- Y75B8A.31 (FAM172 family protein homolog Y75B8A.31)
- dcr-1 (Death-promoting deoxyribonuclease)
- tag-250 (Putative protein tag-250)
- mir-255 (ncRNA)
- haf-9 (ABC-type antigen peptide transporter)
- mir-244 (ncRNA)
- alg-5 (Protein argonaute-2)
- eif-6 (Eukaryotic translation initiation factor 6)
- alg-3 (Argonaute (plant)-Like Gene)
- alg-4 (Putative protein tag-76)
- ddx-23 (putative ATP-dependent RNA helicase DDX23)
- rrf-3 (RNA-directed RNA polymerase)
- ncbp-2 (Nuclear cap-binding protein subunit 2)
- rrf-2 (RNA-directed RNA polymerase)
- pid-1 (Protein pid-1)
- mir-86 (ncRNA)
- rde-12 (DEAD-box ATP-dependent RNA helicase rde-12)
- D1007.20 (ncRNA)
- mir-35 (ncRNA)
- smg-2 (Regulator of nonsense transcripts 1)
- drh-1 (Helicase ATP-binding domain-containing protein;RNA helicase)
- nrde-3 (Nuclear RNAi defective-3 protein)
- lin-28 (Protein lin-28)
- wago-4 (Argonaute protein wago-4)
- ekl-1 (Tudor domain-containing protein)
- wht-1 (ABC transporter ATP-binding protein/permease wht-1)
- ppw-2 (Piwi domain-containing protein)
- drsh-1 (Ribonuclease 3)
- ife-3 (Eukaryotic translation initiation factor 4E-3)
- mir-53 (ncRNA)
- simr-1 (Protein simr-1)
- tofu-1 (Schlafen-like protein 1)
- ncbp-1 (Nuclear cap-binding protein subunit 1)
- eri-1 (3'-5' exonuclease eri-1)
- mrp-1 (ABC-type glutathione-S-conjugate transporter)
